threonine-type endopeptidase activity
Macaca mulatta, Gene Ontology annotations

Catalysis of the hydrolysis of internal peptide bonds in a polypeptide chain by a mechanism in which the hydroxyl group of a threonine residue at the active center acts as a nucleophile.

Identifier: GO:0004298
Synonyms: threonine endopeptidase activity
Parent terms: is a endopeptidase activity; is a threonine-type peptidase activity
Aspect: molecular function
Evidence codes: IBA biological aspect of ancestor; IEA electronic annotation

Genes annotated directly (2):
- PRSS50 (serine protease 50): enables, IBA
- TASP1 (taspase 1): enables, IEA; IBA

Genes annotated directly: enables, IEA (7):
PSMB10, PSMB11, PSMB7, PSMB5, PSMB8, PSMB9, PSMB6
